Gene set: endomembrane system
Species: Homo sapiens
Database: Harmonizome dataset COMPARTMENTS Text-mining Protein Localization Evidence Scores
Description: A collection of membranous structures involved in transport within the cell. The main components of the endomembrane system are endoplasmic reticulum, Golgi bodies, vesicles, cell membrane and nuclear envelope. Members of the endomembrane system pass materials through each other or though the use of vesicles. (Gene Ontology, GO_0012505)
Set type: cellular component
Association: protein-cellular component associations from automated text-mining of biomedical literature
Measurement: association by text-mining

Genes (1014):
EMD, LMNA, DNAH8, NUP153, SEC61A1, LBR, NUP98, VPS35, ARF1, RANBP2, NUP214, RAN, LMNB1, NUP107, NUP62, TF, NUTF2, SYNE1, TPR, RGPD3, LEMD3, SUN1, XPO1, VPS29, GOLPH3,
GP2, SNX1, ALOX5, RANGAP1, CANX, EPS15, HLA-B, FTH1, FTL, MYO1G, NSF, BANF1, RAE1, NUP133, NUP88, RANBP1, G6PC1, SEC13, AKAP13, TFRC, INS, LRP2, ALB, NXF1, CDKN2A,
NUP93, ARHGAP45, COPE, GLE1, ZMPSTE24, SNX2, CALR, ACP3, NPC1, HAS1, NUP155, ANXA7, DECR1, DERL1, LMNB2, MGAM, CALM3, CALM2, CALM1, RPN1, SEC63, ACR, HSPA4, VPS26A, LDLR,
SEC62, AHCTF1, CYB5A, SYVN1, ERN1, ATP11A, ARF3, TREX2, TAPBP, SYP, ACE2, GET3, COPB2, RAB1B, HLA-A, HSPA8, AP2M1, SRPRA, SAR1A, ALPP, ALPG, ALPL, ATP12A, ATP4A, VCP,
DDOST, EGFR, SRC, SPAM1, NUP35, M6PR, RAB3A, OGT, ITPR3, AP1M2, SNAP91, ARRB2, RAP2B, CDK1, KPNA2, INSR, NUP85, DBH, ITPR1, ARRB1, TOR1A, DNAJC6, AMFR, NUP50, NPC2,
WASHC1, RAB1A, AAAS, INSIG1, SEH1L, AP2B1, KDELR1, RYR1, NPLOC4, PLN, NUP205, NUP160, WASH7P, HRAS, AMPH, WASH6P, BCAP31, SYNE3, CASQ2, NT5E, DCTN1, GRB2, PLA2G1B, MGAT4C, CASQ1,
CAV1, VAPA, CYTH1, ACHE, LAMP1, KRAS, SEC24B, SYNPO, KRT38, RPN2, SLC35A2, SNX3, INSIG2, CD46, SCAP, CYP2B6, IGF2R, EEA1, B4GALNT1, SH2D3A, GSTA2, SEC11A, TGOLN2, TP53, DPAGT1,
GSTA3, NUP50P1, EPN1, GSTA4, DNM1, GSTA1, POR, RAB40AL, GAB2, UGT1A7, P4HB, VPS26B, UGT1A10, UGT1A4, CD4, GOLGA3, UGT1A8, UGT1A5, UGT1A1, PLA2G4A, NXT1, RGPD1, PLEK, DDX47, ATF6,
UGT1A9, SRP54, SORL1, SERPINE2, UBE2G1, GOLIM4, GLB1, VAMP2, UGT1A3, SEL1L, DAB2, CTSD, DNM2, SNX6, ANXA4, SLC18A2, RAB2A, CSN1S1, SNX9, TNPO3, CASP3, ATP6V0A1, ARFGAP2, MAS1, LMAN1,
NAPA, NRM, OSBP, GOLGA4, SORT1, HMGCR, AKT1, UBE2G2, ENTPD4, RAB3D, ISYNA1, KPNA1, KPNB1, RAC2, CERT1, GORASP2, VCPIP1, CD79A, ARF4, SNX5, ATL1, ANXA5, SUMO1, VAMP3, USO1,
ERVW-1, ADRB2, CFTR, NUP37, BCL2, ENTPD5, LTC4S, SYN1, B2M, GRIP1, APOB, NPAS4, ICMT, PRNP, TAMALIN, CKAP4, STIM1, NES, ANXA6, MSH6, IPO7, A1BG, SH3GL2, SYT1, BACE1,
PSEN1, SPCS3, TRAM1, MVP, STT3A, KAT5, POMC, AS3MT, TBC1D5, TYR, ALG14, SCFD1, CDC42, SNX4, BAX, TMBIM6, ARFIP2, ERBB2, HIP1R, PIGT, STX18, NUP54, HSP90AA1, SRSF2, EIF2AK3,
ERBIN, VKORC1, IRS1, DAD1, TNPO1, TM7SF2, GUSB, RAB27A, STX6, KIF5B, ARFGAP3, B3GAT2, DNTT, GPAA1, STX5, PGRMC1, GAK, HM13, ARF6, DDX19B, ACRV1, KCNRG, MTBP, CLINT1, HLA-C,
CAT, XBP1, NDC1, SPCS1, PRKN, LPO, SREBF2, ST6GAL1, SYNPR, ARF5, GRK2, PTGS2, NUP188, HTT, CBL, RNASEH2A, NUMA1, HNRNPC, NTSR1, ARFRP1, KPNA3, HSD11B1, HSP90B1, KTN1, MGAT5,
GOLGA5, RCE1, ADCY2, REEP5, EPS15L1, TRIP11, HNRNPDL, ARFGAP1, DNAJB12, SNAP23, B3GALT4, YKT6, COPA, NUP210, KLRC3, CHPF, SNX8, ERLIN2, SAMM50, DNAJB1, PICALM, SCG3, ERP29, KRT37, NMD3,
CASP6, ANK1, SSR2, DPM1, FURIN, MTTP, SELENOK, FRS2, RGPD5, RGPD6, TSPO, TYRP1, RAB5A, OGFR, LAP3, ARFIP1, ATP1B4, SEC24C, RAC3, SLC35A3, DHFR, RTN1, PTPA, XPOT, COPB1,
UBE2H, DNAJB14, SYNJ1, TIMM23, RAC1, BICD2, MYO6, RAB6A, PACSIN3, RHO, NRAS, HNRNPA1, GAB3, FBLL1, SNX27, SOD2, PRKD1, CPE, DPM3, VRK1, PTPN11, FN1, KRT36, SP100, STON2,
XPO5, RNF139, DES, ADM, GGA1, OCRL, ORAI1, ACE, MRC1, ITPR2, PTGS1, BCHE, SLC11A1, RGS19, LMO7, ALG1, IRAG2, CHGA, ASGR2, ANXA1, ANXA2, ASGR1, SMPD2, TRDN, ARV1,
MARCHF6, SYCN, H3-3B, H3-3A, ASPH, SDF4, SIGMAR1, ARSH, AFP, PITPNB, STX4, APOE, AAK1, TMEM43, VPS26C, PRF1, CTSB, UGT2B7, HIP1, MCM3, CORO7, SLC33A1, ZP3, MARCHF7, GCG,
NPS, RPH3A, SLC35A1, TNPO2, SGMS1, HPD, H3-7, TNF, ANXA11, DNAJC5, NR3C1, GET1, CTDNEP1, SREBF1, PYGB, RAF1, NUCLEOLIN, PYGL, MPO, PYGM, IRS2, ST6GAL2, FAF2, DMD, PCNT,
EPHX1, USH2A, NBEA, AKAP8L, CREB3L4, SVIP, SRP9P1, SRP9, TH, SLC25A17, PRL, PEX3, SCAMP1, LYZ, ATP2A2, DNASE1, H6PD, BIN1, IL2, CGB5, CGB7, AP2S1, KRTCAP2, TRAC, COIL,
UGCG, LALBA, ANKLE1, CENPF, CREB3L3, RAB3IL1, CHGB, VAMP1, B4GALT6, CEMIP, ESR1, TUSC3, GYPE, TOR1AIP1, CGB3, WAS, MYO5A, CGB8, WHAMM, ALK, SEC24D, EHD1, RCC1, ATP2A1, SUMO2,
PIGR, SPACA1, GFAP, SENP1, MBTPS1, HGS, KIF9, USE1, IGF1, KIFC1, NUP43, ENY2, PIK3C3, TMEM18, PARP1, NPAP1, NAPG, AQP1, AGTR1, SHC3, RANBP3, ABCB1, RAB18, RNF13, CTTN,
REEP2, PUS3, SYK, CCK, PNMA1, DDIT3, TSPAN16, GYPC, UGT2B17, NGF, UGT1A6, JUN, SCD, ARHGAP1, EML1, UGP2, TBCE, SYT2, FOS, FGD1, MCM2, AP3B2, NPB, MYO5B, RNF5,
STXBP1, PLA2G5, CCNB1, VTI1B, ABCA3, AGAP1, MAN1C1, ZHX2, HERPUD1, HTN1, DOLK, GGA2, ADGRL1, MTOR, OSBPL8, FGFR2, NOTCH1, H2BC26, H2BC18, H2BC5, H2BC9, CACNA1S, H2BC7, H2BC4, SGIP1,
IRS4, ETFA, SLC2A1, H2BC1, PITPNA, ATN1, CHAT, ZP2, ALG13, MLPH, AVP, CD63, PIGL, PLIN2, AMH, MCM7, FIG4, MARCKSL1, CASP8, SUN5, DDX10, GLIPR2, BCL2L1, PKLR, HOOK3,
MAN2A1, PTH, SPC25, SUN3, EDEM1, RALA, HSD3B1, ADORA3, RTN4, SLC11A2, PLD2, HMGA2, LTF, NOS3, TRH, TMEM109, UMOD, PLCB1, STX1A, ESX1, FUT3, PTCH1, VPS39, ICA1, SEC31B,
ARSA, OS9, RAPGEF3, PLD1, PRKRA, RNASE1, ERLEC1, STX17, PCNA, PIK3C2B, SST, TG, RAB8A, F2, REN, ARHGAP23, CERS2, ROGDI, SUMO3, PI3, TGFB1, TAT, PIGA, ATP2C1, LDLRAP1,
PTGES, ITGA2, SYPL1, SELENOS, NTS, ANXA3, TMED10, UGGT1, PTGIS, TMPO, TMEM53, SRSF1, GCNT1, CSF2, PKM, RPAIN, SRPX, CYP51A1, PML, RAB10, YIPF4, ARFGEF1, DAG1, SPANXB1, LGALS3,
COPG2, GBF1, ENGASE, TSG101, STAB2, CBLIF, TAP2, PNLIP, LYN, TFAP2A, ACTG1, HBA2, CYSLTR2, AKAP8, MAN1A1, ATP2A3, ATP6AP1, RASA1, GAL3ST1, LPIN1, MAPT, SNORD84, TIMM22, ZPBP, REEP1,
ALDH3A2, SEC24A, COPZ2, TMEM209, TIMM44, STX3, STS, XPO7, PAM, DENND5A, RACK1, GNA15, RBSN, SERPINA4, RAB3C, NAB2, HOXA9, ARHGAP20, PTPN1, RNF170, COG5, DGKD, GNA11, SELP, TNFRSF14,
IDH1, FYN, MBOAT2, COA8, CYP17A1, ACTB, APP, AURKB, TOR1B, PTEN, PLIN3, DCTN2, GRP, KNG1, SEC16A, HSPD1, LGALS4, UBE2S, GAST, ARHGAP25, TERB1, ARHGAP12, CNEP1R1, GOPC, SAG,
SELENBP1, AP1B1, ARHGAP19, PTGES2, CCDC33, FRYL, B3GNT8, WLS, TUBA1A, PEX14, PACS2, NR3C2, CD34, FGF1, ACP2, MET, RGR, RAB32, RASGRP1, LGALS1, LAMP2, LHFPL5, HACD2, TMEM225, SMPD1,
PGR, HBA1, CAPN2, FXYD7, EXOC7, HOXD9, PCLAF, CALU, OCA2, PEX11B, RAB11A, FMO4, ITPKB, PLA2G6, HMGA1, SCYL1, SNAP25, NPM1, ACKR1, POMZP3, HLA-DPA1, GSTM1, VPS18, GGA3, ANKRD50,
GGT2P, TAC1, GCNT4, UGT2B28, SLC30A10, COG1, BDNF, POFUT3, GOLGA2, CYP2D6, DERL3, SON, SRRM2, EXOC6, PMEL, ABHD12B, SIL1, BSCL2, SYT3, COTL1, ATP8A1, CALCRL, ZNRF4, PLPP7, VAMP8,
CYP2E1, MOB4, BATF2, IPO11, HLA-E, BORA, GPX5, YOD1, MLIP, PNMA2, POM121L7P, RCAN1, CBX5, LCK, GPX4, HSD11B2, ESYT2, RHOQ, C11orf24, AGFG1, RAB28, PITPNM1, TMEM38A, RYR2, CRK,
NEDD4L, TUBGCP2, NPEPPS, SCAMP2, CLIC1, CD3D, FGF2, SDF2, POFUT4, WASHC5, CST3, MAP2, ALYREF, GGT1, ARHGAP22, CD55, KPNA7, GHR, SUPT20H, GOLM1, ANKLE2, GPX1, CYP21A2, STAT1, SERPINB8,
DPP4, AUP1, UNC93B1, RAB43, RB1, B4GALT3, B4GALT2, ARHGAP21, TMEM140, ARHGAP9, PSEN2, BST2, SRP68, NPY, AGPS, PPIG, TRIM27, TPO, TICAM2, PRDM11, RER1, NUCB1, MME, STING1, BICD1,
TIMM17A, GRK4, CYP2W1, FLOT1, UBE3A, PLCG1, RAB7A, SRP14, MX1, CASP2, ST8SIA2, UFD1, TXN, TCHP, MOGS, FCHO1, CD33, SHBG, ZMYM5, RAB3B, MIR3187, FMO5, NGLY1, H2AX, IL2RA,
VCL, PDGFB, SNX33, PSAP, LMBRD1, APBB2, ITSN2, RBM15B, YIPF5, FMO2, SSPN, RNF216, AQP6, HK1, GNRH1, FOLH1, INPP5B, ERMARD, RNF180, GCNT2, MAD1L1, PSIP1, FGFR1, TSPO2, HSPA5,
RAB26, RANGRF, IGKV3-20, PLA2G4C, REEP6, LRRC59, SYT5, SLC35D1, SOAT1, SERPINA1, ENTPD1, STX10, SLC8A1, SYT4
